Organism: Homo sapiens
Source: DisGeNET, all sources
Class: Anatomical Abnormality

Score below 0.1, mostly text-mined (17):
KRAS BIRC5 CCR5 FOXM1 HOXB7 HRAS IFNG IL10 MMP2 NEK2 POMC TP53 NR1I2 IGF2BP3 KIF2C LEF1 C20orf181

Disease: Biliary stricture
UMLS: C0597984
